Rhodotorula graminis: curated Gene Ontology annotations
Source: UniProt-GOA
Evidence codes: EXP inferred from experiment

(S)-mandelate dehydrogenase activity (molecular function, GO:0033720)
- P32953 ((S)-mandelate dehydrogenase, mitochondrial): enables, EXP PMID:9639569
